Liver cancer Down-regular
Homo sapiens, Enrichr library Enrichr Users Contributed Lists 2020

Set type: gene lists contributed by users
Resource: https://maayanlab.cloud/Enrichr

Genes (209):
AADAT, ACKR5, ACSM3, ADAMTS13, ADH4, ADRA1A, AGBL4, AMHR2, AMPD1, ANGPTL6, ANKRD55, AOC1, APOF, ASPG, AVPR1A, BCO2, BHLHA9, BMP10, BMP5, BMPER, C7, C9, CALN1, CCBE1, CD209,
CD5L, CDH19, CFP, CHRM2, CLEC1B, CLEC4G, CNDP1, COL25A1, COL6A6, COLEC10, CPEB3, CPED1, CR1, CR1L, CRHBP, CSF3, CSRNP1, CTNNA3, CWH43, CXCL12, CXCL14, CXCR1, CXCR2, CYP1A2, CYP26A1,
CYP2B6, CYP2C18, CYP2C19, CYP2C9, CYP39A1, CYP4A11, CYP4A22, DBH, DCN, DHRS7C, DNASE1L3, DPT, DSCAM, ECM1, EGR1, EGR2, EGR3, EHD3, EPHA2, EPHB1, ERVFRD-1, ESR1, FAM163B, FAM180A, FBP1,
FCN1, FCN2, FGF23, FITM1, FOS, FOSB, FREM2, GHR, GLP2R, GNAO1, GPM6A, GSTZ1, GYS2, HAMP, HAO2, HBB, HBD, HGF, HHIP, HMGCLL1, HSD17B13, IGFALS, IL1RAP, IL1RAPL2, IL1RN,
IL33R, INMT, ITLN1, ITLN2, KBTBD11, KCNN2, KDM8, KIF19, LCAT, LGI1, LIFR, LILRA5, LRAT, LRRC19, LRRC55, LRRN3, LY6E, LYVE1, MAG, MARCO, MFSD2A, MOGAT2, MRO, MT1X, MT2A,
MTUS2, MYOM2, NAT1, NAT2, NDST3, NGFR, NNMT, NOL4, NPY1R, NR4A1, NR4A3, NRXN1, NTF3, NUDT10, NUDT11, NXF3, OIT3, P2RY12, PADI4, PCK1, PCSK2, PDZRN4, PGLYRP1, PHACTR3, PHLDA1,
PITPNM3, PLAC8, PROK2, PTGS2, PTH1R, PVALB, PZP, RANBP3L, RCAN1, RD3L, RDH16, RET, RFPL1, RFPL2, RFPL3, RFPL4A, RFPL4AL1, RND3, RPTN, SAA1, SAA2, SCGB3A1, SERPINE1, SFRP1, SIGLEC10,
SIGLEC11, SIGLEC16, SLC17A8, SLC22A1, SLC22A10, SLC22A25, SLC22A9, SLC25A47, SLCO1B1, SLCO1B3, SLCO1B7, SLITRK3, SLITRK6, SLURP1, SOCS2, SOCS3, SPSB4, ST6GAL2, ST8SIA6, STAB2, SYT10, SYT9, TBX20, TEX26, TIMD4,
TMEM26, TPPP2, TRIB1, TSLP, TTC36, UROC1, VIPR1, ZFP36, ZPBP
